# QUAZINONE

Organism: Homo sapiens
Source: Probes & Drugs

Targets (8):
- BLM (BLM RecQ like helicase): biochemical pActivity 8.1
- TSHR (thyroid stimulating hormone receptor): biochemical pActivity 5.8
- PDE3A (phosphodiesterase 3A): biochemical pActivity 6.43
- CYP2D6 (cytochrome P450 family 2 subfamily D member 6 (gene/pseudogene)): biochemical pActivity 4.4
- PDE3B (phosphodiesterase 3B): biochemical pActivity 6.43
- LMNA (lamin A/C): biochemical pActivity 7.35
- CYP3A4 (cytochrome P450 family 3 subfamily A member 4): biochemical pActivity 5.6
- CYP1A2 (cytochrome P450 family 1 subfamily A member 2): biochemical pActivity 4.9
